Disease: Spinal Muscular Atrophy with Congenital Bone Fractures 1
Species: Homo sapiens
Database: Rat Genome Database disease ontology annotations
Identifier: DOID:9007140
Synonyms: SMABF1; Spinal Muscular Atrophy Type I, with Congenital Bone Fractures
Parent terms: is a Spinal Muscular Atrophy with Congenital Bone Fractures
Evidence codes: IAGP association of genotype and phenotype

Genes annotated directly (1):
- TRIP4 (thyroid hormone receptor interactor 4): IAGP from ClinVar; IAGP from OMIM; IAGP from ClinVar PMID:25741868; 2 more
